GO term: 1,3-beta-glucanosyltransferase activity
Species: Aspergillus nidulans FGSC A4
Database: Gene Ontology annotations
Description: Catalysis of the splitting and linkage of (1->3)-beta-D-glucan molecules, resulting in (1->3)-beta-D-glucan chain elongation.
Identifier: GO:0042124
Parent terms: is a glucanosyltransferase activity
Aspect: molecular function
Evidence codes: IBA biological aspect of ancestor; IEA electronic annotation

Genes annotated directly (5):
- ANIA_03730 (1,3-beta-glucanosyltransferase gelC): enables, IBA
- ANIA_07511 (1,3-beta-glucanosyltransferase gelE): enables, IBA
- ANIA_11152 (glycoside hydrolase family 72 protein): enables, IBA
- gel1 (1,3-beta-glucanosyltransferase gel1): enables, IBA; IEA
- gel2 (1,3-beta-glucanosyltransferase gel2): enables, IBA; IEA
